Gene list: SNX14
Species: Homo sapiens
Database: Enrichr library BioPlex 2017
Set type: proteins that physically interact with the named protein or belong to its complex
Resource: http://bioplex.hms.harvard.edu/

Genes (16):
C3AR1, CHRNA9, CNGA3, FSHR, IPPK, MCOLN3, PCDHGA5, PMEL, PTGIR, SIGLECL1, SLC17A2, SLC4A8, TEX264, TLR5, TSPAN2, ZNRF4
